Organism: Homo sapiens
Source: Enrichr library ProteomicsDB 2020
Set type: proteins with high abundance in a cell line or tissue by mass spectrometry
Resource: https://www.proteomicsdb.org/

Genes (104):
- ADAT1 (adenosine deaminase tRNA specific 1)
- AHDC1 (AT-hook DNA binding motif containing 1)
- ANAPC10 (anaphase promoting complex subunit 10)
- ARHGAP39 (Rho GTPase activating protein 39)
- ATP6V1G1 (ATPase H+ transporting V1 subunit G1)
- BARD1 (BRCA1 associated RING domain 1)
- BCL10 (BCL10 immune signaling adaptor)
- BCOR (BCL6 corepressor)
- CASZ1 (castor zinc finger 1)
- CBFA2T2 (CBFA2/RUNX1 partner transcriptional co-repressor 2)
- CLIC6 (CLIC family member 6)
- CMC1 (C-X9-C motif containing 1)
- COPS8 (COP9 signalosome subunit 8)
- CSPP1 (centrosome and spindle pole associated protein 1)
- DEK (DEK proto-oncogene)
- EPC1 (enhancer of polycomb 1)
- EVI5 (ecotropic viral integration site 5)
- EVL (Enah/Vasp-like)
- EWSR1 (EWS RNA binding protein 1)
- EXOSC8 (exosome component 8)
- FAAP100 (FA core complex associated protein 100)
- FBXO11 (F-box protein 11)
- FCER1G (Fc epsilon receptor Ig)
- GAS2 (growth arrest specific 2)
- GGT1 (gamma-glutamyltransferase 1)
- GINS4 (GINS complex subunit 4)
- GTF2IRD1 (GTF2I repeat domain containing 1)
- GTF3A (general transcription factor IIIA)
- HAUS8 (HAUS augmin like complex subunit 8)
- HDAC1 (histone deacetylase 1)
- HLA-DRB5 (major histocompatibility complex, class II, DR beta 5)
- HNRNPUL1 (heterogeneous nuclear ribonucleoprotein U like 1)
- IFI16 (interferon gamma inducible protein 16)
- IFI30 (IFI30 lysosomal thiol reductase)
- IGHG1 (immunoglobulin heavy constant gamma 1 (G1m marker))
- IGLV4-3 (immunoglobulin lambda variable 4-3)
- ITGB8 (integrin subunit beta 8)
- KDM6A (lysine demethylase 6A)
- LARP6 (La ribonucleoprotein 6, translational regulator)
- LATS1 (large tumor suppressor kinase 1)
- LMTK2 (lemur tail kinase 2)
- LYAR (Ly1 antibody reactive)
- LYRM7 (LYR motif containing 7)
- LYST (lysosomal trafficking regulator)
- MANSC1 (MANSC domain containing 1)
- MRPL53 (mitochondrial ribosomal protein L53)
- MX1 (MX dynamin like GTPase 1)
- NDEL1 (nudE neurodevelopment protein 1 like 1)
- NEK6 (NIMA related kinase 6)
- NFKBIE (NFKB inhibitor epsilon)
- NPC1L1 (NPC1 like intracellular cholesterol transporter 1)
- PHF12 (PHD finger protein 12)
- PHF21A (PHD finger protein 21A)
- PLAC8 (placenta associated 8)
- PLSCR1 (phospholipid scramblase 1)
- PLXNA2 (plexin A2)
- POLI (DNA polymerase iota)
- PRPF40A (pre-mRNA processing factor 40A)
- PUS3 (pseudouridine synthase 3)
- RABGGTB (Rab geranylgeranyltransferase subunit beta)
- RAP1A (RAP1A, member of RAS oncogene family)
- REST (RE1 silencing transcription factor)
- RGL2 (ral guanine nucleotide dissociation stimulator like 2)
- RIT1 (Ras like without CAAX 1)
- RLIM (ring finger protein, LIM domain interacting)
- RNF10 (ring finger protein 10)
- RPUSD4 (RNA pseudouridine synthase D4)
- SAP30 (Sin3A associated protein 30)
- SCIMP (SLP adaptor and CSK interacting membrane protein)
- SENP6 (SUMO specific peptidase 6)
- SGF29 (SAGA complex associated factor 29)
- SIDT2 (SID1 transmembrane family member 2)
- SIK2 (salt inducible kinase 2)
- SKP1 (S-phase kinase associated protein 1)
- SNX14 (sorting nexin 14)
- SP100 (SP100 nuclear body protein)
- SPAG7 (sperm associated antigen 7)
- SPCS1 (signal peptidase complex subunit 1)
- SREBF2 (sterol regulatory element binding transcription factor 2)
- STARD13 (StAR related lipid transfer domain containing 13)
- STARD7 (StAR related lipid transfer domain containing 7)
- STAT6 (signal transducer and activator of transcription 6)
- TBX3 (T-box transcription factor 3)
- TFEB (transcription factor EB)
- TIPRL (TOR signaling pathway regulator)
- TMEM50B (transmembrane protein 50B)
- TNFRSF13B (TNF receptor superfamily member 13B)
- TNFRSF13C (TNF receptor superfamily member 13C)
- TNRC18 (trinucleotide repeat containing 18)
- TNRC6C (trinucleotide repeat containing adaptor 6C)
- TPCN1 (two pore segment channel 1)
- TPRKB (TP53RK binding protein)
- TRAFD1 (TRAF-type zinc finger domain containing 1)
- TRERF1 (transcriptional regulating factor 1)
- TSEN2 (tRNA splicing endonuclease subunit 2)
- TTC1 (tetratricopeptide repeat domain 1)
- TTC21B (tetratricopeptide repeat domain 21B)
- UBA52 (ubiquitin A-52 residue ribosomal protein fusion product 1)
- UQCRB (ubiquinol-cytochrome c reductase binding protein)
- USP40 (ubiquitin specific peptidase 40)
- VTA1 (vesicle trafficking 1)
- WWP1 (WW domain containing E3 ubiquitin protein ligase 1)
- ZBTB2 (zinc finger and BTB domain containing 2)
- ZCRB1 (zinc finger CCHC-type and RNA binding motif containing 1)

Gene list: Lymphoblastoid BTO:0000773 X126.126 HM66.GM12878
